Organism: Danio rerio
Source: Alliance of Genome Resources disease annotations
Evidence codes: IEA electronic annotation

Associated genes (1):
- kank2 (KN motif and ankyrin repeat domains 2): implicated via orthology, IEA based on KANK2 (Hsa)

Disease: nephrotic syndrome type 16
A familial nephrotic syndrome that has material basis in homozygous or compound heterozygous mutation in the KANK2 gene on chromosome 19p13.
Identifier: DOID:0080272
Synonyms: nephrotic syndrome 16; NPHS16
Parent terms: is a autosomal recessive disease; is a familial nephrotic syndrome
